Organism: Homo sapiens
Source: miEAA, HMDD precursor

microRNAs (3):
hsa-mir-132, hsa-mir-206, hsa-mir-335

microRNA set: Spinal Muscular Atrophy
